Organism: Dictyostelium discoideum
Source: Gene Ontology annotations
Aspect: molecular function
Evidence codes: IBA biological aspect of ancestor; IEA electronic annotation

Genes annotated directly (2):
- DDB_G0272224: enables, IBA; IEA
- DDB_G0292442: enables, IBA; IEA

GO term: NAD+ kinase activity
Catalysis of the reaction: ATP + NAD+ = ADP + H+ + NADP+.
Identifier: GO:0003951
Synonyms: NAD kinase activity
Parent terms: is a kinase activity; is a phosphotransferase activity, alcohol group as acceptor
